Set: MP_LIVER_HYPOPLASIA
Species: Mus musculus
Database: MSigDB 2026.2.Mm, Mammalian Phenotype Ontology
Description: decrease in the number of normal cells in normal arrangement in the liver, typically resulting in decreased size
Exact source: MP:0000600

Members (61):
Arhgap1, Hgf, Raf1, Lsr, Ccdc134, Trp53, Ddrgk1, Arf6, Tsc1, Ing5, Dhfr, Spen, Rnaseh2b, Mbtd1, Cdk5rap3, Kras, Nf1, Sh3pxd2a, Cthrc1, Sptbn1, Kat6a, Tsc2, Eif6, Rps27l, Bag1,
Kmt2a, Meis1, Runx2, Atp11a, Socs3, Rdh10, Pbx1, Sp3, Parp2, Rela, Arih2, Wt1, Gata1, Tnip1, Lig1, Pogz, Xbp1, Mycn, Jarid2, Rpl5, Cdh5, Sox17, Ikzf1, Ern1, Slc20a1,
Rb1, Epor, Tacc3, Hlx, Lhx2, Ybx1, Kitl, Ttc7, Tcea1, Greb1l, Arid3a
